condensed chromosome (GO:0000793)
Caenorhabditis elegans, WormEnrichr library GO Cellular Component GeneRIF Predicted zscore

Set type: genes predicted for the term from their co-expression with genes already linked to it

Genes (200):
sqv-5, maph-1.2, T24D1.3, rtel-1, K12D12.5, W06B4.1, rpn-2, C14C11.2, cpg-4, Y59A8B.21, egg-6, C50E3.5, rpn-1, C28A5.1, H05L14.2, athp-1, oma-2, R10H10.7, let-99, rsa-2, drp-1, npp-12, B0432.8, cpb-3, egg-5,
ntl-2.2, ekl-6, cdc-48.1, him-6, polq-1, memi-2, ufd-3, C27D9.1, D1044.6, npp-6, perm-1, rnp-8, gyg-2, cpg-3, puf-5, cpg-1, M01F1.8, F26G1.1, npp-15, clk-2, K05C4.4, mut-7, nefr-1, R119.1, puf-10,
hmg-12, chl-1, cyp-31A3, mrp-4, rrf-3, mip-1, C08F8.3, F25G6.9, cye-1, cgh-1, spd-2, puf-7, egg-1, R04D3.3, xpb-1, ints-4, ythc-2, zyg-9, K11H3.4, ints-11, nos-1, dgtr-1, mre-11, C06A1.4, K09E3.7,
bath-19, F31F6.1, F19B10.5, szy-4, F31F6.3, ced-3, Y65A5A.2, hrde-1, npp-9, vha-7, ani-2, pgap-1, F30F8.1, lotr-1, ceh-92, memi-3, T07C4.3, deps-1, rskn-1, memi-1, Y43E12A.3, xnd-1, rev-3, rad-54.L, Y37H2A.18,
uba-1, glh-2, exo-1, C27F2.7, kca-1, parp-1, F33H2.2, duo-3, wdr-5.3, hda-6, pold-1, herd-1, zwl-1, puf-6, such-1, nop-1, Y53C12A.11, htp-3, C06A5.8, R06C7.2, F54D5.9, npp-10, gln-5, K09D9.12, oops-1,
ptc-1, egg-4, natc-1, wrn-1, nmy-2, cbd-1, dna-2, klp-19, cey-2, mex-1, mip-2, ztf-20, cpar-1, msh-6, acly-2, ZC317.7, puf-11, C16C8.12, rmh-1, chs-1, H04D03.2, gld-3, F31F6.2, glp-1, ints-2,
snpc-1.2, T21B10.3, F44E7.4, nemp-1, prg-1, wago-4, cyp-31A2, heri-1, acs-13, gla-3, zim-3, F56C9.6, orc-1, tbcd-1, puf-8, Y57A10A.31, ptr-2, rme-2, catp-6, T12C9.7, egg-3, wago-1, zipt-7.1, cec-10, ubxn-6,
rcor-1, sep-1, pid-5, puf-3, K11H3.8, npp-14, mex-5, usip-1, fbf-1, rga-3, F54E12.2, Y54G11A.3, hpo-40, C14B1.7, inx-14, egg-2, gfat-2, wee-1.3, F45F2.10, duo-1, mrp-7, smc-6, W05F2.6, zyg-11, zif-1
